# signal peptidase activity

Organism: Pseudomonas aeruginosa PAO1
Source: Gene Ontology annotations
Aspect: molecular function
Evidence codes: IEA electronic annotation

An endopeptidase that cleaves a hydrophobic, N-terminal signal or leader sequences from mitochondrial, secreted and periplasmic proteins.

Genes annotated directly (2):
- lepB (signal peptidase I): enables, IEA
- PA1303 (signal peptidase): enables, IEA

Identifier: GO:0009003
Parent terms: is a endopeptidase activity
